# IRX5 (iroquois homeobox 5)

Organism: Homo sapiens
Source: ChEA3 tissue library, upper GI
Content: genes co-expressed with the factor in samples of this tissue

Co-expressed genes (300):
TEX22, ACSL1, RP11-603J24.7, TTR, HELT, NKX2-2, RP11-211A18.1, RP11-366M4.15, HINT1P1, BP-2168N6.3, UCN3, TMIGD1, TICAM1, FRG2B, CLUHP4, TSEN15P1, SLC38A8, RPL12P25, CD46P1, CA1, ABC13-47656900H15.1, SIGLEC15, RPS20P5, RPL21P66, TPT1P8,
AC006548.19, RP11-170N16.1, JTBP1, MAP2K3, GATA1, ARHGEF39, MARCHF3, GFRA3, RPL23AP89, TIMM8AP1, DEPP1, CCL19, C12orf42, CTD-2267D19.4, BTG2, AC019129.1, CTA-242H14.1, SLC35F3, RBM38, CHST2, TMEM200B, C1orf105, RP11-166B2.1, RFX6, KCNT1,
HMGN1P8, MORF4L1P1, IGFBPL1, ANKRD9, RPSAP45, RP11-69M1.4, DNAJC4, ANK1, PRR22, EGF, ABCC11, HEPACAM2, SIAH2, NPHP4, INSM1, RP11-544M22.13, GCDH, TPRG1L, RP11-1070A24.1, RAB36, EIF5, SLC22A4, RPL17P25, MFSD2B, MKRN1,
RELB, ZBTB48, PIM2, STYK1, ASAH1, HNRNPA1P76, MRM1, MPND, PPP4R4, IL20RA, CTD-3006G17.2, PRKCG, RIOK3, KCMF1, POLR3A, BTF3L4P2, C6orf118, PROSER2, CPOX, SYVN1, ADRB2, C10orf95, CA2, NATD1, AC105402.3,
FBXO7, MAN2A2, CCRL2, DNAJA4, RP11-247I13.3, CYP26A1, NEUROD1, EGR4, RP11-438J1.1, SLC4A1, JADE3, SDHAF2, GRB7, HEMGN, GHRL, MAP3K4, TMUB2, PIM1, PI4K2A, CIMAP2, PGAP4, AL592183.1, RPL12P11, WARS2, PTGR1,
RP11-801G16.2, GPR146, IRAK2, SAMD10, RP11-463D19.2, USH1G, RPL34P33, COG3, SPRY2, RP11-288H12.3, RP11-19N8.2, POU3F2, ARRDC2, CYP4F30P, C12orf75, RP11-433A19.2, CAPS2, STXBP2, GID8, RP11-481K16.2, CTD-2349P21.1, MTCYBP12, INTS4, NDST2, RANP4,
FOXA2, ATF3, RPL7AP28, NPAS4, ARRDC1, RPIA, NMNAT1, KDM3A, CLCNKA, HBM, BTBD17, FAM171A2, FBXO9, RPL7P38, KDM7A, BHMT, SYTL5, H1-8, TRAPPC13P1, PFN1P9, RP11-874G11.1, IL34, RP11-155G14.1, RP11-368N21.1, JMJD7,
AC005786.3, GPR160, MEX3D, PNP, CFAP53P1, PPP1R1A, DCUN1D5, RP11-312A15.3, NACAP7, BTD, CCDC126, CFAP52, UBAC1, RNF10, RASL10A, ZDHHC18, SHB, TBL1X, NPIPB7, EPHB6, ABLIM2, NCOA4, RP11-269C4.1, MOB1B, NDEL1,
CTDSP1, PRSS22, CCNO, RP4-620F22.3, MIGA2, NAPEPLD, LOXL1, CALML5, NUAK2, FAM3B, NINJ2, IRX3, RNF224, CHCHD10, FZR1, NMU, PNPT1P1, CBX3P9, AC004951.5, RAP2B, SEC11C, CTSV, FBXO2, GMPR, SEMA4B,
CTD-2124B8.2, VWA5B2, RP11-524O24.2, KRT27, KRT8P30, CFC1, OR7E37P, RP11-195B21.3, CTD-2666L21.3, UCP2, SYCP3, PI4K2B, SPRR4, CH507-9B2.1, ARFIP2, PDZK1IP1, PPP1R13L, SSTR3, RP11-925D8.1, FBXO33, RP11-390P2.2, GOLPH3, GIPC1, ARL4A, HSPA8P5,
SFT2D1, MORN2, TAL1, HNRNPA3P7, UTP6, NOC3L, RP11-22B10.3, NFE2L3P1, SEZ6L, KRT16P1, SLC46A2, SLC25A10, RPL15P3, ADCY1, MICAL2, RAB25, ARG1, CXXC5, CTC-518B2.8, REEP4, RP11-793H13.10, KLF3, ISL1, HSPE1P2, ACOT4,
PSME4, TMEM74, ZBTB21, EPHA2, SPRR2G, EPHA1, C16orf86, ALKBH7, VCF1, CXCL6, PLEKHG3, RP11-715I4.1, BORCS5, SPINT1, YPEL5, AC112497.1, BAG1, SPRR2F, BNIP3P4, EYA2, S100A7A, PSG5, ZNF746, RPS26P15, TAS1R3
